# Kinome_501

Organism: Homo sapiens
Source: DSigDB
Evidence: kinase inhibitor profiling, Roche panel

Targets (12):
- ABL1 (ABL proto-oncogene 1, non-receptor tyrosine kinase): Ki 2.51189 nM
- AURKA (aurora kinase A): Ki 12.5893 nM
- FLT1 (fms related receptor tyrosine kinase 1): Ki 0.398107 nM
- FLT4 (fms related receptor tyrosine kinase 4): Ki 3.98107 nM
- FRK (fyn related Src family tyrosine kinase): Ki 5.01187 nM
- HIPK4 (homeodomain interacting protein kinase 4): Ki 3.98107 nM
- KDR (kinase insert domain receptor): Ki 5.01187 nM
- LCK (LCK proto-oncogene, Src family tyrosine kinase): Ki 10.0 nM
- LYN (LYN proto-oncogene, Src family tyrosine kinase): Ki 6.30957 nM
- NTRK2 (neurotrophic receptor tyrosine kinase 2): Ki 10.0 nM
- PDGFRA (platelet derived growth factor receptor alpha): Ki 12.5893 nM
- RET (ret proto-oncogene): Ki 5.01187 nM
